Organism: Rattus norvegicus
Source: Gene Ontology annotations
Aspect: biological process
Evidence codes: IDA direct assay

Genes annotated directly (1):
- Vamp2 (vesicle-associated membrane protein 2): involved in, IDA PMID:19690160

Further genes annotated to more specific terms (4):
- Ank3 (ankyrin 3)
- Kcne1
- Kcne2
- Kcne3

GO term: regulation of delayed rectifier potassium channel activity
Any process that modulates the frequency, rate or extent of delayed rectifier potassium channel activity.
Identifier: GO:1902259
Parent terms: is a regulation of transmembrane transporter activity
Child terms with annotated genes: negative regulation of delayed rectifier potassium channel activity (4)
